# Mesenchymal cells, Lung

Organism: Rattus norvegicus
Source: singleCellBase
Tissue: Lung

Markers, PMID 31840053 (36):
Acta2, Arhgap42, C4b, Col13a1, Col14a1, Col1a1, Col1a2, Col3a1, Cox4i2, Dcn, Eln, Fhl1, Gpc3, Gpm6a, Gpx3, Gsn, Gucy1a1, Hsd11b1, Ifitm3, Igfbp5, Igfbp6, Lgals1, Ltbp1, Macf1, Mgp,
Msln, Myh11, Nkain4, Pde5a, Pdzd2, Pnlip, Ppp1r14a, Sox5, Tagln, Trpc6, Upk1b

Papers: Single-cell connectomic analysis of adult mammalian lungs
